Relations of Homo sapiens DLC1 in MSigDB transcription factor motif sets, through Pathway Commons

DLC1 has its expression controlled by ATP12A; CRX; ESRRA; ETS1; ETS2; FOXF2; FOXO4; HAND1; LEF1; LHX3; MAZ; MEF2A; MYC; MYCN; NKX2-1; PITX2; POU2F1; REPIN1; SOX9; SPI1; STAT6; VSX1.